Organism: Caenorhabditis elegans
Source: Gene Ontology annotations
Aspect: biological process
Evidence codes: IMP mutant phenotype

Genes annotated directly (7):
- aex-1 (C2 domain-containing protein aex-1): involved in, IMP PMID:25849533
- aex-2 (G-protein coupled receptor aex-2): involved in, IMP PMID:25849533
- aex-3 (MAP kinase-activating death domain protein): involved in, IMP PMID:25849533
- aex-5 (Endoprotease aex-5): involved in, IMP PMID:25849533
- exp-1 (Gamma-aminobutyric acid receptor exp-1): involved in, IMP PMID:25849533
- pbo-4 (Na(+)/H(+) exchanger protein 7): involved in, IMP PMID:25849533
- pbo-5 (Proton-gated ion channel subunit pbo-5): involved in, IMP PMID:25849533

GO term: positive regulation of intestinal lipid absorption
Any process that activates or increases the frequency, rate or extent of intestinal lipid absorption.
Identifier: GO:1904731
Synonyms: up regulation of intestinal lipid absorption; up-regulation of intestinal lipid absorption; upregulation of intestinal lipid absorption
Parent terms: is a positive regulation of intestinal absorption; is a regulation of intestinal lipid absorption
Regulates: positively regulates intestinal lipid absorption
